Lysophosphatidic Acid LPA1 Signalling
Rattus norvegicus, SMPDB, Enrichment Map gene sets

Identifier: SMP0063746
Note: members projected from human orthologs

Genes (7):
- Adcy1 (adenylate cyclase 1)
- Itpr1 (inositol 1,4,5-trisphosphate receptor, type 1)
- Srf (serum response factor)
- Gnb1 (G protein subunit beta 1)
- Akt1 (AKT serine/threonine kinase 1)
- Plcb1 (phospholipase C beta 1)
- Lpar1 (lysophosphatidic acid receptor 1)
